HIMBACINE
Homo sapiens, Probes & Drugs

Targets (6):
- CHRM5 (cholinergic receptor muscarinic 5): antagonist; biochemical pActivity 5.95; cellular pActivity 6.15
- CHRM3 (cholinergic receptor muscarinic 3): antagonist; biochemical pActivity 7.05; cellular pActivity 6.98
- ACHE (acetylcholinesterase (Yt blood group)): biochemical pActivity 4.64
- CHRM1 (cholinergic receptor muscarinic 1): biochemical pActivity 6.76
- CHRM4 (cholinergic receptor muscarinic 4): antagonist; biochemical pActivity 8.2; cellular pActivity 7.96
- CHRM2 (cholinergic receptor muscarinic 2): antagonist; biochemical pActivity 8.15; cellular pActivity 7.88
